Organism: Homo sapiens
Source: miEAA, miRPathDB GO Cellular component mature

microRNAs (1):
- hsa-miR-92b-3p

microRNA set: RNA nuclear export complex
